Organism: Homo sapiens
Source: miEAA, NPInter mature

microRNAs (41):
hsa-miR-105-3p, hsa-miR-1234-3p, hsa-miR-1252-5p, hsa-miR-1267, hsa-miR-138-2-3p, hsa-miR-146b-3p, hsa-miR-16-1-3p, hsa-miR-17-3p, hsa-miR-181a-3p, hsa-miR-181b-5p, hsa-miR-181c-3p, hsa-miR-181d-5p, hsa-miR-18a-3p, hsa-miR-20a-3p, hsa-miR-217-5p, hsa-miR-30b-3p, hsa-miR-3161, hsa-miR-3180-3p, hsa-miR-3194-5p, hsa-miR-323b-3p, hsa-miR-335-3p, hsa-miR-338-3p, hsa-miR-342-3p, hsa-miR-4251, hsa-miR-4262,
hsa-miR-4303, hsa-miR-4318, hsa-miR-4329, hsa-miR-494-3p, hsa-miR-543, hsa-miR-544a, hsa-miR-592, hsa-miR-597-5p, hsa-miR-603, hsa-miR-607, hsa-miR-623, hsa-miR-640, hsa-miR-874-3p, hsa-miR-875-3p, hsa-miR-93-3p, hsa-miR-942-5p

microRNA set: GOT2
